Experiment (factor, cell type, genome): NR3C1 A549 HG19
Species: Homo sapiens
Database: ChEA3, ENCODE ChIP-seq library
Content: genes bound by the factor in one ENCODE ChIP-seq experiment

Putative targets (1666):
BEST2, SGK2, TOB2, GRHPR, KCTD9, RNF115, APOL1, PLA2G10, MAPK6, CIMAP1D, ATL2, DNAJC5B, ITPR2, CEP120, SERPINA6, LEKR1, RAD18, TEAD1, MC1R, ZNRD2, ZNF57, CAPN2, FKBP9, APOM, SKA3,
ARL14, HIC2, GABPB1, ZNF341, FOXA2, ACSL3, MAP1B, ATF6, PTPRJ, AMOTL2, EMC3, ETFB, FARS2, MAP2K2, DR1, NOL3, KPNB1, HES4, POLR2E, NEU4, GLDC, PTEN, CRYZ, MRPL44, OCA2,
CAPN7, AKAP10, MMRN2, KCNG1, LETMD1, SEC62, ARF3, CENPL, MFAP4, RNH1, OPRL1, NXNL2, TMEM204, JPH2, LCNL1, MAP4K5, PPIL4, REXO1, DNAAF10, ULK4P1, SHC1, BAZ1B, LAMA5, MAP3K8, FOXN2,
MRPL38, XPA, MBNL2, NEO1, CEP85L, ZC3H11A, SNORA17A, EGFR, ANXA2, PIN4, KLF3-AS1, HTATIP2, E2F6, TRNP1, CHMP1B, FNTA, CIDECP1, ARC, CLU, POLE, PAN2, TIPARP-AS1, CCDC57, FBXO31, SYT8,
EBAG9, PRKAR1B, EEF2K, HNRNPL, SHARPIN, MIRLET7A3, GOT1, RAPH1, ABCC3, LRRC59, KIF16B, UGGT2, ACOX2, FGFR4, PLIN2, NR4A3, CCDC159, TRIB1, ETV5, PSMD5, MAT2A, CEP95, AHNAK, INTS3, HOXB6,
TXN, AVPI1, RAD51D, ZNG1B, WDR13, RICTOR, RTTN, TPCN1, CPEB2, OLMALINC, ANKRD20A4P, KCNH2, MYLK-AS1, ANXA11, MIR3191, S100A10, CISD3, SERPINF2, MIR3649, ATF1, SH2D7, RCE1, STXBP3, MIR192, MIR30A,
FAM131A, RNF41, DAGLB, JOSD1, GORASP2, ZDHHC8BP, MIR3188, CASP9, TP53I3, LTBR, H1-2, NUP205, CWC25, IRF2BP2, ENAH, CD151, H1-3, SMAD2, GLOD4, OSBPL3, LHFPL2, BABAM2, IKBKG, CFL2, CNTNAP3,
SQOR, KSR1, EEF1AKMT2, TRIM16L, LRRC37A3, SERTAD3, UGT2A3, KLHL36, CHD8, CSF3, ARHGEF26, ASXL1, MAP1LC3B, RMND5A, MIR3175, FGF7P6, VAMP5, EIF4B, KCNJ4, GKN2, TLN1, SIK1, GAPDHS, ID1, PPP4R3B,
RRN3P1, SLX1B, ZNF740, ZDHHC4, CIMAP1B, PLAAT2, USP47, ICE1, ADRB1, STOM, LRSAM1, TMEM60, MIR4439, RRM1, BANF1, UBR4, TAGLN2, PON2, TRIP12, LRCH4, LPP, TF, FOSL2, PURB, KPNA7,
CAVIN2, NDRG1, BIRC5, ATF7, MED23, MEMO1, PHF13, BMF, STN1, MYADM, FOXO3, CDC73, HTRA2, PTGR1, RHEB, GRAMD1A, MIR210, DENND3, CTPS1, EIF2B4, CCT4, VASN, PIP4K2B, GLIS3, TRIM47,
MAPKAPK5, TMEM187, NAPA, SREBF2, KRT80, COL6A4P1, KRT7, MIR4645, TNRC6A, CBX4, ABCB10, ATAD2B, RAD9B, IRF2, F2, FSCN1, MTFP1, ISG20, TCF7L2, GTF2IRD2, HGD, SLC29A4, DZANK1, ARHGEF26-AS1, GNPDA1,
CYP4F3, HADHB, CSDE1, PGC, GPCPD1, NUCKS1, PEAR1, CD82, ATXN7L3, EFTUD2, PAFAH1B3, LY6K, PTPN9, GADD45B, IL20RB, ASB9, BICRA, RANBP17, HSD17B11, LCN9, INTS1, KAT6A, IL17RC, CD300C, HNF1A,
HILPDA, SCAF8, SNORD114-29, PPIG, RANBP2, NDC1, NSUN5P1, SLC20A1, RPH3AL, ANKRD11, MICAL2, MELTF, KLHL15, ZKSCAN2, MIR4472-2, RBMS1, MIR4451, XTBD1, CAPNS1, HBP1, ZBTB20, SRGAP1, ANP32A, S100A2, TNS2,
PPP6R1, PMEPA1, ATXN1L, ZNF787, COX17, ABLIM1, CCAR2, GOLPH3, KIAA0319L, S100A3, RAB10, BTBD10, IGF2BP1, GTPBP3, NFIA, NALF2, NAB2, NFYC, SLC25A23, RPL12, CSTF1, VPS29, NFKBIA, BUD31, ADNP,
SRCIN1, USP3, AREG, RABL2B, SLC19A2, ARL15, MGST1, DIXDC1, IL13RA1, BLTP3B, CYP2B7P, GXYLT1, ZFP36, BAZ2B, CUEDC1, ITGA5, CREB3L4, NIBAN2, LRRK1, ACBD5, ANKRD2, TMTC2, PRDX1, KLHL17, PLP2,
MRPL9, JADE2, RELB, WWC3, LTBP3, CAMKK1, PRC1, GGNBP2, POLR3C, RND1, SUPT5H, MIR3190, SLC67A1-AS, SLC26A1, UBQLN2, MTUS1, ZNF608, SNORA38, GPX4, RGPD8, OLAH, ZFAND5, MIR222, COXFA4, CYCS,
PGAM5, TRMT44, ZNF34, EIF4A3, ACD, UNC5A, SETD5, ZNF706, SLC3A1, SMPDL3B, CDC42EP4, PHF20, ST3GAL1, MIR662, ALDH3A1, SPHK2, NFX1, ZNF219, EMP1, CTRB2, S100P, TNFRSF10B, PLEKHA7, CDC7, DYNC1LI2,
MT1DP, ZNF287, ITGB1, PEX11A, ADPGK, FMN1, ZC2HC1C, CHIC2, PARD6A, ANPEP, FADS1, SPARCL1, WDR24, BCRP3, SMG9, SRCAP, CXCL2, MB, IFRD1, MAPK1IP1L, MIR92B, SLC44A2, SRRM2, GTF2H2B, IRAK3,
NCDN, MYNN, FBXL20, GRAPL, ZMYND8, LINC00273, RPS19, RMI1, ALDH3A2, RRBP1, CYP27A1, HMGB1, FBXO24, CHCHD4, NAMPT, UPP1, TEAD2, ZNF76, GATC, COX7A2L, FNDC3B, ATL1, POLR3F, MKKS, MIR3692,
GOSR2, SRGN, LINC00114, RPPH1, ERF, UPK3B, CLDN7, LACTB, MALL, PHTF2, KANK2, PPP4R3A, CSNK1G2, G3BP1, UPF2, HPD, NOP53, GSE1, OXCT2, GTF2H2C, KLB, CHD9, POLR2J3, EIF2AK3, UBE2Q2P2,
IGFBP6, CSAD, LASP1, MARCHF7, RUVBL2, SREBF1, IL1R2, RAB5B, GTF2H2, SCAF1, GTF2IP1, SLC25A45, NR1D2, FBXW5, ERRFI1, EIF1, FRA10AC1, SEC16B, SSBP2, SLC39A1, TYMP, FGL1, MAP3K6, SPAG9, CUL3,
TRAM1, BOLA2B, TBC1D3H, SNAR-E, RBBP7, PCNX3, HAL, GABRA5, GARS1, FZD7, LGI4, DUSP23, TMSB4X, SNHG7, BPIFA4P, CASTOR2, WDR38, ETV4, ZNF565, SOX12, CASTOR1, CEP76, VIM, SLC4A2, RPS7,
MIR194-2, RGPD5, MIR4429, DPP7, KAT8, RABEP1, NSUN4, DUSP1, USPL1, MUC17, HNRNPA3, ATP5MC3, TRMT61A, SLC39A13, PRKAB2, ZNF628, RBFOX2, DRC10, ELF3, SCFD1, TLCD4-RWDD3, DSTN, CACNA1H, MRM3, DHRS12,
PABPC1, ZNF624, TSPAN4, SLC16A5, H2BC21, TNFRSF1A, HIF3A, PHF8, DCTN1, CLTC, HSPE1, MIS18BP1, HECTD1, SLF1, PCSK5, TBX3, ECI1, OGFOD2, YWHAZ, SLC10A7, PDK1, DUSP6, POLD4, ADAMTS8, AZI2,
SEPTIN7, NEAT1, HELZ, MTA3, TRIM54, BASP1-AS1, ANXA8, JUND, ELFN2, CCN5, ARSD, ARSJ, KCTD3, DEFB124, APOH, SPATS2, C3, GBA1LP, ALPP, ART4, MIR663B, SCYL1, H2AC21, SPOP, MRPS5,
TAF9, MIRLET7BHG, SLC7A5P2, SIK2, HSD17B4, USP25, GBE1, LDHA, PSMD12, LRR1, NOTCH2NLA, SLC22A23, MIR3936, CAV1, DNAJC27-AS1, H3C15, PROP1, FOS, GSAP, TGS1, NBPF15, FAM223A, GUCA1A, PYGL, GPAM,
B3GALNT2, SLC37A4, AMN1, MBNL1-AS1, COL7A1, SAA1, KCTD15, CDKN1A, SLC38A11, BOD1L1, SEC22C, LINC00111, PA2G4P4, SCTR, PPP3CB, S100A13, PDZD8, APOLD1, VCL, ITPKC, ITGAV, ANKRD20A2P, SEC13, ANKRD36, TRAF3IP2,
SLC38A2, MIR376A1, H2BC5, SNN, TXNIP, MIR4799, SPG7, IPO13, SNORA17B, HOXA4, ETFDH, GPIHBP1, RABL2A, ATP1B3, ANO8, PRSS40A, RAD23B, ARL4A, ACMSD, PHKA1, HSPD1, ABCC2, DCST2, SERPINA4, VCF2,
HDAC7, PSMC4, SULT2B1, DST, PROC, MAPK12, PAF1, UBE2I, GNAI1, LINC00313, EBI3, PHF10, APRT, OAS3, JDP2, N4BP2, ABHD15, USP34, DDX5, TM2D3, BLCAP, ARHGAP45, EPC1, ZNF286A, RHOD,
NQO2, TBC1D3C, TPM2, NCEH1, MIR22, RNF130, NFAT5, GRAP, P3H2, FOXJ3, BIRC3, AFF4, DNMBP-AS1, DCST1, CKS1B, ZNG1A, ANXA8L1, DYRK1A, AFF1, RPS27A, C1QTNF8, CIAO3, ACKR1, CRACR2B, NACA,
MIR1915, RBMS2, ITPRIP, ULK4P2, SP110, SNRNP70, ARRDC2, CT62, PIKFYVE, ELF1, ARMC8, GAMT, LINC00548, TBC1D3G, GSPT1, SMOX, IL22RA1, TIPARP, PPP1R14A, RCOR3, MIR21, B3GAT3, SNX27, SP3, MKLN1,
CTDSP1, THRAP3, AGRP, MIRLET7B, PRELID3B, GTF2H2C_2, ABHD8, ANKRD20A3P, PNRC1, DENR, CCDC144CP, GSDMD, TMEM105, HSPE1-MOB4, CHMP4A, FBXL16, OSBPL11, SENP5, BASP1, DECR1, MGAM, LMNTD1, MIR4756, CA9, ZNF580,
MIR4669, FAM27B, OAZ3, NHEJ1, TSN, FNDC8, MCFD2, DNAJB1, PDLIM1, MRPL57, H2AC18, PDZD7, STX16-NPEPL1, RNF146, KCNF1, AKR1C2, SPRY2, MIR376A2, ISG20L2, AMIGO2, F2RL1, VASP, RPL18, ZNF512B, CAPN8,
PLS3, C2CD5, TMSB10, FAM151A, EIF4ENIF1, RRAS, UST, AKIRIN1, ELAVL3, H2AC15, SNX5, HPN, TRAPPC2L, DHRS3, CD14, ZC3H4, IER3, TTC7A, ADM, WDR45, DDX11L10, CLIC4, FUT5, TMEM205, NR1D1,
GPRC5A, SMAD6, USP5, CCDC6, FGB, IFT56, KDM1A, DCAF10, SLX1B-SULT1A4, DNM1P41, BICC1, ARAF, TRIM34, C8G, SELENOS, RUMY4, KDM3A, CDK4, SIGLEC16, AUP1, GIPC1, ANGPTL4, H2AC19, TSPAN3, CABLES2,
SLC35B1, ZNF114, DTX2, MIR3654, SLC7A7, DNM1L, TRAPPC3, LINC00525, CCNH, NOTCH2, CBX3, HCFC1, OCEL1, ESYT2, AKR1B10, RARB, DNAJC27, ARL5A, SNAP25, ZBTB45, PSCA, RNF224, UGT2B7, RNF103-CHMP3, LRRC25,
FILIP1, UBE2L6, GGA1, MALAT1, USP4, MIR4505, LINC00474, BCAR1, FKBP5, SCNN1A, LIN54, KLF6, ENTPD2, FAM27C, GIT1, NPY4R, NFE2L2, AP3S1, ACOT1, TBC1D9B, MRPS7, ABCA7, CIDEC, CYP2B6, ARID1A,
NOC4L, MIR300, H2AC20, HES1, NRP1, ARL8B, SNX33, SH2D6, SCAMP5, ADGRG6, MED29, LPP-AS2, TBC1D1, SIGLEC11, KLHL4, PSMD1, NSFL1C, MIR4663, PCBP1-AS1, C5AR1, HRCT1, NR4A2, NDUFA10, AURKA, SH3RF1,
CLCF1, BCL9L, PREX1, CYP24A1, EPM2A, RYBP, ZBED6, MIR583, PDE1A, EXOSC4, VRK2, DPH6, MIR554, SLC7A5, TNFRSF4, RAB5A, TM4SF4, KPNA3, KLLN, WASHC4, SNORD35B, CCNL1, MT2A, ADAMTS10, LAMB2,
NBEA, TBL3, FEM1B, EFNA3, CDK12, H2BC20P, RASSF9, SLC35E2A, CHST3, BCAN, EIF4G1, LEFTY1, NKAIN3, PLCB4, MIR193B, MCOLN1, KCNJ12, ACTB, PER1, ZNG1E, TLE3, ZNF592, SUDS3, MIR4737, GPR153,
CP, SCAF11, TM9SF1, ATG14, MIR3193, HELZ2, TMEM100, NRCAM, RUSC2, PLEKHA8P1, DSTNP2, H2BC15, ALOX5AP, FAM13B, LINC00473, PDZK1, DYNLT4, DDIT4, RNF166, MATN3, CTU2, TM4SF1, FUNDC2, RFESD, CPPED1,
H4C15, GPRC5C, IGFBP1, LMNA, H4C14, PPM1B, CST3, RAD17, GTF2I, LIMCH1, SKIL, POGLUT1, MIR4530, MIR4440, BDKRB2, SFXN3, SMYD2, FGF7P3, RPL23AP7, PDE4D, ULK4P3, MORF4L1, CARS1, WDR74, SRSF7,
IP6K3, MEX3B, PHLDB1, ANO6, PSMD13, EIF2S3, MDM2, H3C14, MIRLET7I, WBP4, MIR22HG, MPV17, AGTPBP1, ST6GAL2, CREB3L2, NQO1, PLEC, GAPDH, RFFL, COPS8, UNC13D, TNFRSF12A, RBKS, EEF2, ZNF292,
ZFAT, PIP4P2, TSC1, HSPA9, TPT1, RPS11, SLC38A1, MESP2, STRN, SELENBP1, MIR885, HSPB1, DVL2, YTHDF2, OPN3, SP1, PHLDA1, MAPK11, MEIS2, SRSF11, COQ8B, TERF2, MKS1, FBXO36, MYL2,
MAP3K11, MYPN, PDE8A, KMT2E, CTDSPL, PPP1CB, ROS1, KRT6A, TMEM151B, CMTM3, GPC6, HUS1, TRIAP1, TGFBR2, CDC42EP3, IFNGR1, JOSD2, ZBTB2, TPK1, EIF1AD, HDLBP, MIR1908, UBC, JUNB, NRF1,
CITED2, SLC45A4, NNMT, NUP153, MIR4276, TYW3, MIR376C, SIK3, TRAF3IP2-AS1, HMGA2, PARP4, HACD2, ZDHHC9, ABCA15P, DNAJB3P, RGS19, BOLA2, SLX1A, PARD3, EWSR1, C1RL, ANKRD20A1, SEPTIN2, EDN3, UBE2Q2P1,
STIP1, BLOC1S1, THBS1, EGLN1, RBBP5, GYS1, PLD3, ACTR10, TLE1, AIMP1, TRIM11, PLXNB2, ZFAND6, SERPINB9P1, NSUN5P2, PPCDC, PSMD9, USP22, ARID2, BCL3, NR2C1, SETD7, NKTR, ZNF335, PRX,
MIR4763, GALNT18, SLC35E2B, BCAT2, KDM6A, ETFA, TM4SF20, CBX8, PDIA5, PTMA, HMGCS1, TBL1X, ECH1, ZNF426, ZNF658, SUSD1, TKT, P3H4, RIN2, CHD1L, ANKFY1, POLG, ARHGAP24, PEPD, ZNF143,
EGLN2, ZNF579, FZD1, CTNNB1, CCDC86, KMT2E-AS1, GGA3, MIR221, CDA, BHLHE40, ACOX3, GALK1, RWDD1, TBPL1, SPATA41, GSG1, SNORD114-28, PNO1, DNAAF19, GADD45A, PER2, IL24, ANKRD36B, SLC25A40, VTI1B,
IL6ST, CCDC144A, ERCC1, ZFP36L2, MARCKS, DDAH1, NOLC1, RAB11FIP3, HRH1, HNRNPU, DOT1L, ENO4, ZSCAN22, GPBP1, MRPS23, TMT1B, ZNF467, FAM199X, EEF1A1, CMIP, MST1P2, KLHL5, GAA, MBD5, SLX1A-SULT1A3,
NOTCH3, NPR3, TM4SF19, SNX16, SAP30, FKBP10, KLF13, IQCN, HNRNPH3, GABARAPL1, KLRC2, LINC00242, CCDC59, SSU72, C1S, BEGAIN, HTATSF1, JPH4, SNAI2, RAB30, LINC-PINT, HSPB2, RHCG, HAVCR1, BRWD1-AS2,
RAB11B, IREB2, BPTF, PEX6, ZNG1F, HNRNPA2B1, DLGAP1-AS1, GEMIN7, SPINK13, TMEM43, MIR3935, PLEKHA1, CRKL, FANCD2, THBS2, DDX41, UBE2E2, CAPRIN1, ASB5, PTP4A1, EHMT1, LYRM4, PRR19, RCOR1, DTWD1,
FKBP1B, SLC6A19, NUP85, LINC00479, EFNA1, CLDN16, CYP3A43, SNORD101, MST1L, SYNC, MED30, GLRX, KLF15, CNTNAP3B, NOC2L, CASC3, SERPINE1, HNRNPD, ANKRD13B, TES, DKK1, DDX51, EXOC8, COPS9, SMURF2,
ALDH3B1, METRN, RPS27L, WDR81, SLC7A6, DUSP14, STAT3, SLC7A5P1, GOLM2, BRAF, ZNF507, TOB1, LATS2, TMEM141, DRG2, USP9X, BTBD19, PDE4A, ELL2, MAML3, TGFBR1, CIPC, PDAP1, STX16, ARMC5,
MIR4426, KLRC3, BBC3, RAPGEF1, MIR4727, H1-10, ST6GALNAC1, CREB3, TBCK, SUCLG1, NME6, CRYAB, ZNF503-AS2, ITGBL1, MTF2, DRC8, XIAP, MEF2D, PLCE1, GBA1, STAG2, MOB4, TMT1A, CXCL8, TAX1BP3,
MICAL1, ALCAM, MIR4648, SLC26A9, UNC119, PSMD8, ZNF189, SCAND1, ARHGAP9, PRPF38B, YWHAQ, MIR663A, RUMY2, MLPH, ANKRD1, H1-4, NF2, MIR4519, PXMP2, GUCA2A, ANAPC2, MAP2K1, PCBP1, INSL4, WDR93,
EMC4, LGI3, NRDC, TAS1R3, METTL9, KLF10, IRF2BPL, ZNF622, MIR4714, CCN1, KLF7, LRRC40, ABCA1, TBL1XR1, SUPV3L1, OSMR, SLC44A1, CCNE1, SEMA4B, PRCD, DBF4, NYAP1, CYP4F12, GPC1, RBM42,
SIRT3, MRPS15, YAF2, HDHD5-AS1, SYT2, HEXIM2, ZNF503-AS1, RBM7, CDK5, HNRNPK, STAM, NAB1, TMEM68, H1-10-AS1, MRPL50, RAP2C, HPGD, PARP2, XRN2, CALM2, MET, ASIC4, ZNF503, SRGAP2B, FSTL3,
RUMY1, CASTOR3P, PRDM1, RHOBTB2, ANKLE2, HSPA6, CDH16, TXNL1, BRWD1, TFCP2L1, SCARNA27, TRAF2, HMOX1, ZBTB7B, GALNS, HSPB3, PDZK1IP1, MIR4479, NCLN, YAP1, SLC29A2, TSKU, TCF12, TBC1D3B, VDAC2,
ATP4A, DNAJB2, USP1, INPP1, FAM223B, GAS2L1, LPAR1, POGZ, COTL1, MIR4492, WWTR1-AS1, MIR210HG, MIR589, CHST7, NABP1, KLF3, GPD1L, CRY2, SDCBP2, KIAA0825, NTHL1, GRB14, NUP43, DARS2, RFK,
PI4KAP2, ADIPOR2, RNF19A, TBC1D3, DPP3, FLRT2, RGPD6, PHF19, MVP, RRN3, FAM89B, KMT2B, IVNS1ABP, TCAP, MIR1185-1, MIR3978, PDHA1, MUC1, ATG12, FGA, MIR376B, SEMA3C, CALM1, KIF21A, LINC00112,
CHTOP, CDC42, GOLGA5, SNUPN, MIR4284, MSLN, MAF1, SNORD1C, DDB2, KRT5, PURA, PDE6A, DPY19L3, BANP, PTP4A2, CREM, TRIP4, TP53I13, ZNF397, GUSBP3, PPL, RBMS3, HSPA7, SSNA1, TMX4,
EDN2, SNX17, ODC1, C1RL-AS1, MS4A12, SNCG, NFATC2, TNS3, PDGFA, RHBDD3, GABPB1-IT1, MAB21L3, ETNK2, PLA2G6, DUSP16, HSPA8, CD55, SPRYD3, TBC1D3F, LAMP1, H1-0, TMPO, ANKRD33B, CD109, PYGB,
SUN2, TPRA1, MIR654, DPM2, ZNG1C, TMOD3, EMC6, CXXC4, COMMD2, CDCA2, ORC4, NPR2, SOS1, CES1P1, SYNCRIP, REM1, PDK4, MLLT3, DNAJC9, PRKCE, MSI2, MIR1538, TM4SF19-DYNLT2B, MYO1G, INF2,
SFXN5, RPS12, MIR4747, ULK1, RBM39, GOLGA1, KMT5A, CCDC68, GUSBP2, ELANE, ZNF546, MIR4673, RPAP1, IGF2BP3, ITGB5, ITGB2, KCNJ16, CCN2, MAP7, NTN4, CACNG6, POLR2L, GGT5, PLEKHG2, SNORD114-27,
PNMT, CCDC97, KHK, ZNF146, TSC2, VEGFC, REV3L, HCAR1, CSNK1D, HADHA, JRK, MIR1287, ARF4, PBLD, LAMTOR5, MT1X, JKAMP, SBF2, PHYHD1, PRR15L, PKN1, MRPL34, LINC00240, MIR548W, PRDX6,
SNORD114-26, UBE2R2, RNF213, ADSS1, ADGRF4, ZNF276, CFLAR, S100A6, BIRC6, CNOT12, ARHGAP39, CECR7, MLKL, EPC2, CSRNP1, RTN4
